Organism: Homo sapiens
Source: Enrichr library Orphanet Augmented 2021
Set type: genes associated with a disease
Resource: http://www.orphadata.org/

Genes (101):
RNPC3, FYN, KLHL24, PLEKHM3, ZNF224, AMY2B, ARL10, GALNT8, PREX2, BEND5, CCND2, PLCL1, WDR7, RABGAP1L, AAK1, FRY, ABCD2, PPP1R16B, ITM2A, TUT4, KCNA2, PLXDC1, ARHGEF9, SATB1, DOP1A,
RBM5, ZSCAN18, TTN, SNRK, UNC80, PPP2R2B, PLCL2, LRRN3, TSPOAP1, CACNA1C, DMTF1, ZC3H6, TTBK2, ADA2, S1PR1, ADD3, RORA, SIK3, HERC1, ZNF540, GPRIN3, RRN3P1, CDS2, NRXN1, PNISR,
NLRP1, ZNF493, EZH1, CD200, IQSEC3, PRKCB, ELMO1, NKTR, ZNF135, DCHS1, NHSL2, WSCD2, RASGRF2, PTPN4, GRAMD1B, PDE1B, GSTM2, MAN1C1, ARHGEF7, PNMA8B, GPRASP1, ZSCAN30, ZBTB18, SYT11, MACF1,
BLTP1, SPOCK2, CEP68, INPP4A, KLHL3, POU6F1, GNG2, ARMCX4, CELF2, SSBP2, TCF4, PNMA3, ZNF154, B3GAT1, RIC3, OGA, CNKSR2, FAM153A, SESN3, ATP8A1, ZMAT1, RUFY3, ZNF529, STARD9, SYNE1,
PPP1R12B

Gene list: Pseudohypoaldosteronism type 2D ORPHA:300525
